Gene set: ZNF710 human tf ARCHS4 coexpression
Species: Homo sapiens
Database: Enrichr library ARCHS4 TFs Coexp
Set type: genes whose expression correlates most with the named gene across public RNA-seq samples
Resource: http://amp.pharm.mssm.edu/archs4

Genes (299):
MKNK2, CCDC88B, COTL1, ZDHHC18, MAN2B1, WAS, SH3BP2, ARHGEF2, TAOK2, TSC22D4, PACS1, LRCH4, TRAPPC14, GRN, IMPDH1, ATG16L2, PLCB2, SLC49A3, PTAFR, TLR2, EML3, SEPTIN9, PARVG, ARHGAP4, PXN,
FCGR2B, AXIN1, HCLS1, TRIM25, STX11, UNC93B1, N4BP1, TNFSF13, C3AR1, EMILIN2, SEMA4A, CTSZ, METRNL, AKT1, NCF4, ENGASE, CD4, DNM2, MAP7D1, HLA-B, EHBP1L1, SUN2, MED25, R3HDM4, DOK3,
TMEM259, CYBB, GNAI2, TGFB1, RELT, HCK, WDTC1, CSNK1G2, RNF166, PIK3R5, ANAPC2, SLC43A2, NCF1, INPPL1, THEMIS2, SHKBP1, HK3, KLF13, SIGLEC9, RAB5C, SMAP2, PPP1R9B, HLA-A, TOM1, DNASE1L1,
ARHGAP9, ITGAM, MOB3A, ZYX, RNF19B, ATXN7L3, GNB2, NBEAL2, NCF1C, CSF2RB, CEBPB, ZNF865, LAPTM5, NFKB2, DYSF, STAT6, KDM6B, TNFRSF1B, CD14, ARRB2, CTSS, FHOD1, AP1B1, MEF2D, SCAF1,
PPM1M, LILRA6, AKNA, NADK, ARHGAP45, ULK1, MYO9B, MLLT6, TYK2, RARA, KLF16, SIPA1, CD68, GRAMD1A, TNFRSF14, ABCD1, LILRB1, MGAT1, LSP1, CIC, PPP1R18, IQSEC1, ABCA7, FGD3, MAP3K11,
SH3BP5L, RASSF2, REXO1, ADAM8, GRK6, VASP, VSIR, ADCY7, RXRA, SIRPA, ALOX5, SIGLEC5, WDR81, CSK, CFP, RPS6KA1, PLEKHO2, TBC1D2B, OGFR, PPP1R12C, RNF31, MAP3K3, AP5B1, FAM53B, MARK2,
PTPRJ, GAA, PIK3CD, LILRA1, BCL6, KCNQ1, LFNG, FGR, IL6R, SH3BP1, ADGRE5, PPP6R1, IGF2R, TNFAIP2, ELL, SIGLEC14, TICAM1, HLA-E, PBX2, GMIP, ARHGAP30, ADGRE2, PCNX3, CSF1R, CYBC1,
C5AR1, PREX1, TNIP1, PLEKHM2, NINJ1, IL17RA, LYN, PACSIN2, NFAM1, MAPKAPK2, ESRRA, LRRC25, PILRA, CYBA, TEP1, ARHGEF1, TCIRG1, NCF2, SIRPB2, SLC45A4, SRC, CEACAM3, RNPEPL1, RAPGEF1, MPEG1,
TFEB, NLRC4, NPL, DGKZ, DCAF15, FLII, XPO6, ZNF592, TLN1, SPI1, FBRS, TLR4, GAK, SLC16A3, CTDNEP1, EFHD2, SECTM1, USF2, MYD88, VPS37C, ARHGEF11, MYO1G, AP5Z1, PITPNM1, SLC11A1,
CTDSP1, ZNF316, TFE3, STXBP2, TRAPPC10, ARHGAP27, ITGB2, TWF2, OGDH, CYTH1, MCL1, OSCAR, TYMP, TMEM127, YPEL3, NEURL4, BCL3, USP19, MYO1F, MICAL1, GPSM3, FMNL1, SLC6A6, CLCN7, PRKCD,
ANXA11, SNAI3, ISY1-RAB43, TLR8, GRK2, SLC15A3, MINK1, ITGAX, GRINA, PHC2, ABTB1, FURIN, RAB43, STK40, PSAP, EHD1, RIN3, LILRB2, PRMT2IP, LILRB3, RAB35, PLEKHO1, UPF1, CD300LB, CHST15,
FOXO4, ZBTB7B, ZSWIM8, SLC12A9, PTPN6, AC018755.18, NOD2, CHMP4B, PRKACA, AQP9, NOP9, LRP10, LGALS9, FCGRT, SBF1, LITAF, PNPLA6, TYROBP, CYTH4, SBNO2, CCR1, ADGRE3, DENND4B, MYO18A
